Phenotype: RNA absent from cell during cellular response to oxidative stress
Species: Schizosaccharomyces pombe
Database: PomBase single-locus phenotype annotations
Description: A cell phenotype in which the amount of RNA measured in a cell during a cellular response to oxidative stress is lower than normal. Total RNA or a specific RNA may be affected.
Identifier: FYPO:0007794
Synonyms: RNA absent from cell during cellular response to oxidative stress during vegetative growth; transcripts absent from cell during cellular response to oxidative stress; undetectable RNA level during cellular response to oxidative stress
Parent terms: is a RNA absent from cell during vegetative growth

Genes whose perturbation gives this phenotype (1):
- sin1 (MAP kinase-interacting protein Sin1): sin1delta (deletion, cell growth assay) PMID:10428959
